Organism: Sus scrofa
Source: Gene Ontology annotations
Aspect: molecular function
Evidence codes: IEA electronic annotation

Genes annotated directly (3):
- EFEMP1 (EGF containing fibulin extracellular matrix protein 1): enables, IEA
- EGFR: enables, IEA
- ERBB4 (erb-b2 receptor tyrosine kinase 4): enables, IEA

GO term: epidermal growth factor receptor activity
Combining with an epidermal growth factor receptor ligand and transmitting the signal across the plasma membrane to initiate a change in cell activity.
Identifier: GO:0005006
Synonyms: EGF receptor activity; EGFR; epidermal growth factor-activated receptor activity; TGF-alpha receptor activity; transforming growth factor-alpha receptor activity
Parent terms: is a transmembrane receptor protein tyrosine kinase activity
